GO Biological Process 2026
Organism: Homo sapiens
Source: Enrichr
Each entry lists genes annotated to a Gene Ontology biological process.

BMPR1A, GATA6, HIF1A, SMAD3, SMAD4, TGFB2 (Regulation of Transforming Growth Factor Beta2 Production (GO:0032909))
ADAMTS19, BMPR1A, BMPR2, HEY2, TBX20, TGFBR2 (Tricuspid Valve Development (GO:0003175))
ADAMTS19, BMPR1A, BMPR2, HEY2, TGFBR2, ZFPM1 (Tricuspid Valve Morphogenesis (GO:0003186))
DCANP1, ISL1, NEUROG1, POU4F1, TFAP2A, TIFAB (Trigeminal Nerve Development (GO:0021559))
NRP1, NRP2, PLXNA3, PLXNA4, SEMA3A, SEMA3F (Trigeminal Nerve Morphogenesis (GO:0021636))
NRP1, NRP2, PLXNA3, PLXNA4, SEMA3A, SEMA3F (Trigeminal Nerve Structural Organization (GO:0021637))
ABCC1, ABCC5, SLC13A3, SLC15A1, SLC15A2 (Tripeptide Transmembrane Transport (GO:0035443))
SLC36A4, SLC3A2, SLC7A5, SLC7A8, SLCO3A1 (Tryptophan Transport (GO:0015827))
TBCA, TBCC, TBCD, TBCE, TBCEL, TCP1, VBP1 (Tubulin Complex Assembly (GO:0007021))
HDAC6, MFN2, OPTN, PRKN, TIMM23 (Type 2 Mitophagy (GO:0061734))
BMP4, BMP5, BMP6, CDH2, CDK6, DLL1, NKX6-1 (Type B Pancreatic Cell Development (GO:0003323))
ANGPTL8, BAD, BGLAP, BTBD10, CCN3, NKX6-1, SERPINB1 (Type B Pancreatic Cell Proliferation (GO:0044342))
FCGR1A, FCGR2A, FCGR2B, FCGR2C, FCGR3A, FCGR3B (Type IIa Hypersensitivity (GO:0001794))
C5, CD200, CD200R1, DDT, EMILIN1, MIF, SLAMF8, STAP1 (Negative Regulation of Macrophage Migration (GO:1905522))
AK9, CAD, CMPK1, ENTPD4, ENTPD5, ENTPD7 (UDP Metabolic Process (GO:0046048))
DPYD, NT5C, NT5C3A, NT5M, UPP2 (UMP Catabolic Process (GO:0046050))
DPYD, NT5C, NT5C3A, NT5M, UMPS, UPP2 (UMP Metabolic Process (GO:0046049))
CAT, FEN1, GPX1, MC1R, MFAP4, SCARA3, SDF4, XPA (UV Protection (GO:0009650))
ATE1, UBR1, UBR2, UBR3, UBR4 (Ubiquitin-dependent Protein Catabolic Process via the N-end Rule Pathway (GO:0071596))
CHMP4B, CHMP4C, PDCD6IP, VPS4A, VPS4B (Ubiquitin-independent Protein Catabolic Process via the Multivesicular Body Sorting Pathway (GO:0090611))
ABCC4, SLC17A1, SLC17A3, SLC22A12, SLC22A13, SLC29A2, SLC2A9 (Urate Transport (GO:0015747))
AQP11, AQP8, SLC14A1, SLC14A2, UPK3A (Urea Transport (GO:0015840))
FOXF1, NPHP3, OSR1, PAX2, SOX17, SOX8, TBX18 (Ureter Development (GO:0072189))
BCDIN3D, DGCR8, LIN28A, LIN28B, TRUB1 (Regulation of pre-miRNA Processing (GO:2000631))
ATP13A2, NDP, SPG11, VPS11, VPS39, VPS4A, VPS4B, ZFYVE26 (Vacuole Organization (GO:0007033))
EFEMP2, ENG, HES1, HEY2, NOTCH1, RAMP2, VEGFA (Vascular Associated Smooth Muscle Cell Development (GO:0097084))
EDN1, EDN2, EDN3, EDNRA, EDNRB, PIK3C2A, SLC8A1 (Vascular Associated Smooth Muscle Contraction (GO:0014829))
ABL1, CAPN2, PPP2CA, PTK2, PTPN1 (Vascular Endothelial Cell Response to Oscillatory Fluid Shear Stress (GO:0097706))
CLEC14A, DAB2IP, KDR, PDCD6, SLC31A1, VEGFA (Vascular Endothelial Growth Factor Receptor-2 Signaling Pathway (GO:0036324))
ADIPOR2, CD34, GATA2, KDR, MCAM, NDNF, VEGFA (Vascular Wound Healing (GO:0061042))
CNOT1, CNOT2, CNOT6, CNOT6L, NBDY (Regulation of Cytoplasmic mRNA Processing Body Assembly (GO:0010603))
ACVR2B, ACVRL1, APLNR, BMPR2, CCBE1, ENG, FOXF1, PROX1 (Venous Blood Vessel Development (GO:0060841))
CCBE1, ENG, NOTCH1, PROX1, TBX20, VEGFA (Venous Blood Vessel Morphogenesis (GO:0048845))
BMP10, HEY2, NKX2-5, NKX2-6, PROX1 (Ventricular Cardiac Muscle Cell Development (GO:0055015))
BMP10, HEY2, MEF2C, NKX2-5, NKX2-6, NRG1 (Ventricular Cardiac Muscle Cell Differentiation (GO:0055012))
BMPR1A, DSP, LRP2, NOG, TGFBR1, TGFBR3 (Ventricular Compact Myocardium Morphogenesis (GO:0003223))
ABCD1, ABCD2, ABCD3, ABCD4, ACOX1 (Very Long-Chain Fatty Acid Catabolic Process (GO:0042760))
APOA4, APOC2, APOE, APOH, CETP, LCAT, LIPC, LPL (Very-low-density Lipoprotein Particle Remodeling (GO:0034372))
BET1, VTI1A, VTI1B, YIPF4, YIPF5, YIPF7 (Vesicle Fusion With Golgi Apparatus (GO:0048280))
ALDH1A2, BCO1, LRAT, RBP1, RBP2, RLBP1, RPE65 (Vitamin A Metabolic Process (GO:0006776))
